# protein deneddylation

Organism: Saccharomyces cerevisiae S288C
Source: Gene Ontology annotations
Aspect: biological process
Evidence codes: IBA biological aspect of ancestor; IEA electronic annotation; IMP mutant phenotype

The removal of a ubiquitin-like protein of the NEDD8 type from a protein.

Genes annotated directly (6):
- PCI8 (Pci8p): involved in, IMP (has input CDC53) PMID:12186635; IMP (has input CDC53) PMID:12446563; IBA
- RRI2 (Rri2p): involved in, IMP PMID:12186635; IMP PMID:12446563
- RPN5 (proteasome regulatory particle lid subunit RPN5): involved in, IMP PMID:21289098
- RRI1 (COP9 signalosome catalytic subunit RRI1): involved in, IMP PMID:12186635; IMP PMID:12446563; IMP (has input CDC53) PMID:24164706
- CSN9 (Csn9p): involved in, IMP PMID:12186635; IMP PMID:12446563; IEA
- CSI1 (Csi1p): involved in, IMP PMID:12186635; IMP PMID:12446563

Identifier: GO:0000338
Parent terms: is a protein modification by small protein removal
